# HIC1 (HIC ZBTB transcriptional repressor 1)

Organism: Homo sapiens
Source: ChEA3 tissue library, osteoblast
Content: genes co-expressed with the factor in samples of this tissue

Co-expressed genes (299):
SSTR1, ISL1, RP13-88F20.1, TERT, TRHDE, TRNP1, LYPD3, RSPO4, GATA2, RP11-169K16.8, TLNRD1, TBX2, EEF1A1P10, PCDH8, CNN2P1, AC018738.2, HOXD13, AC009065.1, CCDC71L, TBX3, RP11-134F2.7, GLRXP3, DMRT2, SUCLA2P1, CTD-2545G14.7,
PSG10P, RP11-461G12.2, SERPINH1P1, EEF1A1P1, ATP5F1EP2, EIF2S2P4, MRPS36P1, CTD-2410N18.5, GRIN2D, STK24P1, RPL39P5, MTCO1P2, EEF1A1P4, HOXD10, PSG11, CTA-351J1.1, PSG9, RPL26P3, RPL36A-HNRNPH2, PSG4, EEF1GP1, PTGIR, LGMNP1, ARID3A, HOXC11,
ZNF536, PHF5AP1, EIF4BP2, OGFR, PARP4P2, SNRPEP2, TFAP2A, AC037459.4, RP11-46D6.4, CHRM2, HSP90AA6P, RPS3AP39, AC002069.5, S1PR2, GOT2P3, TBX5, HOXD11, RNASEK-C17orf49, ZNF703, RP11-805F19.4, TBX4, RP11-831H9.11, SCARF2, FAM167A, SAP25,
RPS16P8, RPS15P5, GPSM1, RPL3P2, HOXD12, RP11-815N9.2, RP11-107F6.4, SALL1, NR2F6, CACTIN, HOXC13, HELZ2, IL17RA, SHROOM3, ACKR4, COL7A1, NOP56P1, PSG8, DUS1L, FGF23, ABHD17A, ACVRL1, RPSAP53, SBNO2, RAD51L3-RFFL,
REXO1, RP11-302M6.4, TNIP2, DKK1, FAM162B, CAPN15, OLFM4, EEF1A1P36, KRT19P1, RPSAP63, SH3BP2, RP11-64K7.1, KB-1683C8.1, MEIS1, TMEM252, DLL4, TAPBP, RP3-509I19.1, PSG6, ZDHHC23, ISL2, RP11-159J3.1, MRI1, KMT5AP1, GSTT2,
PCDH8P1, PTBP1P, IER5, MAB21L1, PGM5P4, BICRA, SHOX, AC016739.2, GJD3, STK11, UNC93B6, RP11-77K12.1, LA16C-3G11.7, HNRNPA1P69, SOX13, SERPINB7, DNAJA1P2, SNRPGP2, RP11-146N23.1, TMEM259, PRKG2, SNX19P2, PSG7, TRABD, CTC-260F20.3,
NPM1P40, ANKRD19P, FBXL12, EVA1C, MAGEC2, PGM5, MT1B, SNCG, CNN2P4, MTND4P12, S1PR3, GPX1P2, PRDM8, F10, TMA16P1, CH17-12M21.1, DDIT4L, IQCJ-SCHIP1, CTC-232H10.1, OSBPL5, CSNK1G2, SINHCAFP3, CTD-2576F9.1, LLFOS-48D6.2, RPL3P3,
HOXC12, SAFB2, HIP1R, SLC26A6, ZC3H4, EEF1A1P28, SOCS1, RP11-345J13.1, FOXF1, TOR4A, RP11-333A23.2, RP4-595K12.1, CPXCR1, HMGB1P42, TCIM, TRAT1, TMED10P2, EEF1A1P14, AL021546.6, XXBAC-BPG246D15.9, CTC-360G5.8, FBXL19, ADCY3, PSG5, CIDEB,
UCN2, MTA1, AC007919.18, EEF1A1P38, DAB1, WNK4, PSG3, GOT2P2, CTD-2666L21.3, RP11-158N24.1, NOG, ZNF775, YBX1P6, AC069368.3, MEX3D, KRT8P18, SUPT16HP1, RPL12P26, PRR5, GPR153, SSBP4, RHOT2, OR1A2, NACA3P, RCC2P5,
RP11-78F17.3, SST, CPXM2, REN, CFAP126, AC234582.2, VAT1L, ARAP3, ACTBP8, STAT5B, CTD-2073O6.1, TMCO4, HNRNPA1P38, HSPB3, RP11-983G14.3, ECE1, RP11-1035H13.3, RP11-60C6.5, TRIP10, MSMP, IRX1, DENND2B, RP11-325O24.5, HLA-H, RP11-439L8.2,
ACTBP9, PTGER1, WDR55, RPS8P10, PBX2, AC104532.2, NRBF2P1, RP3-337H4.6, AC002310.13, RP11-553N16.1, RIN2, HOMER3, CTSC, ECEL1P2, RP13-128O4.3, CPSF1, RP11-466J24.1, TYK2, RP11-564A8.4, EIF4A1P4, CTBP1, C1QTNF4, HSPA9P1, SLX1B, LYL1,
HNRNPKP2, ANO4, HOXA11, EEF1A1P19, ZFP91-CNTF, KLHL17, ZNF710, WASH7P, TUSC1, RP11-45H22.1, EEF1A1P17, SKOR2, RPL5P8, LTO1, JAK3, RP4-725G10.3, SCRIB, E2F4, AC098831.4, LCE2A, SFRP1, AGRN, IFITM2, DEF6
